chr1 207801852 207802523
Homo sapiens, miEAA, miRBase Cluster precursor

microRNAs (2):
- hsa-mir-29b-2
- hsa-mir-29c
